Organism: Xenopus laevis
Source: Gene Ontology annotations
Aspect: biological process
Evidence codes: IEA electronic annotation; IMP mutant phenotype

Genes annotated directly (7):
- camsap3.L (calmodulin regulated spectrin associated protein family member 3 L homeolog): acts upstream of or within positive effect, IMP PMID:32482850; IMP (part of cilium movement; occurs in 9+2 motile cilium; occurs in epidermis; occurs in multiciliated cell) PMID:32482850
- dvl1.L (dishevelled segment polarity protein 1 L homeolog): acts upstream of or within, IEA
- dvl1.S (dishevelled segment polarity protein 1 S homeolog): acts upstream of or within, IEA
- dvl2.L (dishevelled segment polarity protein 2 L homeolog): acts upstream of or within, IMP PMID:18552847; IEA
- dvl3.L (dishevelled segment polarity protein 3 L homeolog): acts upstream of or within, IMP PMID:18552847; IEA
- dvl3.S (dishevelled segment polarity protein 3 S homeolog): acts upstream of or within, IEA
- intu.S (inturned planar cell polarity protein S homeolog): acts upstream of or within, IMP PMID:18552847

GO term: ciliary basal body organization
A process that is carried out at the cellular level which results in the assembly, arrangement of constituent parts, or disassembly of a ciliary basal body, a short cylindrical array of microtubules and associated proteins found at the base of a eukaryotic cilium (also called flagellum).
Identifier: GO:0032053
Parent terms: is a microtubule organizing center organization; is a cilium organization
